# MAST1 (microtubule associated serine/threonine kinase 1)

Organism: Homo sapiens
Source: KEA3, GTEx.coexp library
Content: genes co-expressed with the kinase across GTEx samples

Co-expressed genes (300):
AAK1, ABCG4, ACAP3, ACTL6B, ADAM11, ADAM22, ADD2, ADGRB3, ADGRL1, AJM1, AKAIN1, ALS2, AMER3, AMPH, ANK2, ANK3, ANKRD13B, AP3B2, APBA2, APBB1, ARHGDIG, ARK2C, ASIC3, ATP2B2, ATP2B3,
ATP6V0A1, ATP6V1G2, ATP8A2, B4GALNT1, B4GALNT4, BARHL1, BARHL2, BEGAIN, BEND6, BRICD5, BRSK2, BSN, C14orf132, C20orf204, CA10, CACNA1A, CACNA1B, CACNG2, CADM3, CALN1, CAMK2B, CAMK2N2, CAMK4, CAMKK2, CARMIL3,
CBLN1, CCDC175, CCDC177, CCNP, CDH10, CDH18, CDH22, CELF4, CELSR3, CERS5, CHN2, CKMT1B, CLASP2, CLIP3, CLSTN1, CLSTN3, CLVS2, CNKSR2, CNPY1, CNTNAP1, CPLX2, CPNE9, CPT1C, CRMP1, CROCCP3,
CRTAM, CRTC1, DAB2IP, DENND6B, DGCR5, DIRAS2, DISP2, DNM1, DNM3, EIF4E1B, ELAVL3, EN2, ENO2, ERAS, FAM131B, FAM131C, FAM171A2, FAM241B, FBXO44, FGF17, FSD1, FSTL5, GABRB2, GABRD, GALNT13,
GALNT9, GDAP1L1, GDI1, GNG13, GOLGA7B, GPR137C, GPR148, GPR158, GPR162, GPR83, GPRIN1, GRIA4, GRIK2, GRIN2C, GRIPAP1, GRM1, GRM4, HECTD4, HPCAL1, HTR5A, IGDCC3, IGLON5, IGSF21, IQSEC3, KCNA1,
KCNA2, KCNAB3, KCNC1, KCND2, KCNJ3, KCNJ9, KCNK1, KCNK9, KCNQ2, KCNT1, KCTD2, KCTD6, KCTD8, KIAA0513, KIFC2, KLC1, KLC2, KLHL3, KNDC1, KRTAP5-AS1, L1CAM, LHFPL4, LINC00304, LINC02054, LINC02693,
LRRC74BNL, LZTS3, MADD, MAGEE2, MAP3K9, MAPK8IP2, MAPK8IP3, MAPT, MCF2L, MDGA1, MEGF11, MICAL2, MIR124-1HG, MMP24, MTCL1, MTCL2, MYT1, NDRG3, NDRG4, NDUFA6-DT, NEUROD2, NMNAT2, NOS1AP, NPFFR1, NPTX1,
NRXN2, NRXN3, OPCML, OTX2, PABPC1L2A, PAK5, PANX2, PAX6, PCDHA5, PCDHA8, PCDHGC4, PCLO, PCNX2, PDZD7, PHYHIP, PKD1, PLK5, PODXL2, PPFIA4, PPIP5K1, PPM1H, PPP2R5B, PRKCZ, PRKCZ-AS1, PRR35,
PRR36, PRRT1, PRRT2, PSD3, PTPRR, PURG, PVALEF, RAB15, RAB26, RAC3, RALYL, RASGRF1, RBFOX3, REEP2, RGS11, RHBDL1, RIMS1, RIPPLY2, RIT2, RNF112, RTN1, RTN4R, RUSC1, SALL2, SAMD14,
SBK1, SCAMP5, SCN2A, SCN2B, SCRT2, SEZ6L2, SH3GL2, SHF, SHISA8, SLC12A5, SLC35F3, SLC35F4, SLC6A7, SLC8A2, SMIM18, SNAP25, SNAP91, SNCB, SPOCK2, SPTAN1, SPTBN4, SRGAP3, SRRM3, SRRM4, STMN2,
STRC, STX1B, STXBP1, STXBP5L, SV2A, SV2B, SYNGR1, SYT3, SYT4, TBC1D24, TCEAL6, TFAP2E, TIAM1, TLX3, TMC2, TMEM132E, TMEM145, TMEM151B, TMEM178A, TMEM240, TMEM266, TMEM59L, TNFRSF25, TRIM3, TRIM46,
TRIM67, TRIM9, TRPM3, TTBK1, TTC9B, TUBB4A, UBAP1L, UNC13A, UNC5A, UNC79, UNC80, UNCX, VAMP2, VPS53, VSX1, WSCD2, XKR7, YPEL4, ZBTB18, ZFYVE28, ZIC2, ZIC3, ZIC4, ZIC5, ZNF382
